# psychomotor behavior (GO:0036343)

Organism: Homo sapiens
Source: miEAA, GO Annotations indirect mature

microRNAs (3):
- hsa-miR-1-3p
- hsa-miR-615-3p
- hsa-miR-92a-3p
